Organism: Homo sapiens
Source: Alliance of Genome Resources disease annotations
Evidence codes: IAGP association of genotype and phenotype

Associated genes (1):
- WDR35 (WD repeat domain 35): implicated, IAGP PMID:22987818; IAGP

Disease: cranioectodermal dysplasia 2
A cranioectodermal dysplasia that has material basis in compound heterozygous mutation in the WDR35 gene on chromosome 2p24.
Identifier: DOID:0080804
Synonyms: CED2
Parent terms: is a cranioectodermal dysplasia
